Disease: Familial acute necrotizing encephalopathy
Species: Homo sapiens
Database: Orphanet rare diseases and associated genes
Description: Familial acute necrotizing encephalopathy or ADANE is a potentially fatal neurological disease characterised by neuropathological lesions principally involving the brainstem, thalamus and putamen.
Identifier: ORPHA:88619
Parent terms: is a Rare syndromic intellectual disability without multiple congenital anomalies/dysmorphic syndrome

Associated genes (1):
- RANBP2 (RAN binding protein 2): disease-causing germline mutation(s), PMID:19807769 PMID:19811512
